threonine deaminase activity
Pseudomonas aeruginosa PAO1, Gene Ontology annotations

Catalysis of the reaction: L-threonine = 2-oxobutanoate + NH4.

Identifier: GO:0004794
Synonyms: L-threonine ammonia-lyase (2-oxobutanoate-forming); L-threonine ammonia-lyase activity; L-threonine deaminase activity; L-threonine dehydratase activity; threonine dehydrase activity
Parent terms: is a ammonia-lyase activity
Aspect: molecular function
Evidence codes: IBA biological aspect of ancestor; IDA direct assay; IEA electronic annotation

Genes annotated directly (4):
- algL (alginate lyase): enables, IDA PMID:8370530
- ilvA1 (threonine dehydratase): enables, IEA; IBA
- ilvA2 (threonine dehydratase): enables, IEA; IBA
- PA0851 (hypothetical protein): enables, IBA
